Organism: Homo sapiens
Source: Gene Ontology annotations
Aspect: molecular function
Evidence codes: IBA biological aspect of ancestor; IDA direct assay; IEA electronic annotation; IMP mutant phenotype; ISS sequence or structural similarity; NAS non-traceable author statement

Genes annotated directly (3):
- RRM1 (ribonucleotide reductase catalytic subunit M1): contributes to, IDA (has input CDP(3-); has output dCDP(3-)) PMID:12615712; IMP PMID:12615712; IDA (has input CDP(3-); has output dCDP(3-)) PMID:16376858; IDA (has input CDP(3-); has input ADP(3-)) PMID:21336276; 1 more | enables, IEA; ISS; IBA
- RRM2 (ribonucleotide reductase regulatory subunit M2): contributes to, IDA (has input CDP(3-); has output dCDP(3-)) PMID:12615712; IDA (has input CDP(3-); has output dCDP(3-)) PMID:16376858; IDA (has input CDP(3-); has input ADP(3-)) PMID:21336276; ISS; 1 more | enables, NAS PMID:1627826; IEA; IBA
- RRM2B (ribonucleotide reductase regulatory TP53 inducible subunit M2B): contributes to, IDA (has input CDP(3-); has output dCDP(3-)) PMID:12615712; IDA (has input CDP(3-); has output dCDP(3-); part of ribonucleoside-diphosphate reductase complex) PMID:16376858; ISS (has input CDP(3-)) | enables, IEA; IBA

GO term: ribonucleoside-diphosphate reductase activity, thioredoxin disulfide as acceptor
Catalysis of the reaction: 2'-deoxyribonucleoside diphosphate + thioredoxin disulfide + H2O = ribonucleoside diphosphate + thioredoxin. Thioredoxin disulfide is the oxidized form of thioredoxin.
Identifier: GO:0004748
Parent terms: is a ribonucleoside-diphosphate reductase activity
